Organism: Homo sapiens
Source: Human Phenotype Ontology gene annotations

Genes with this phenotype in their diseases (1):
- TLR7 (toll like receptor 7): systemic lupus erythematosus 17 (OMIM:301080, 1/3)

Phenotype: Anti-aquaporin 4 antibody positivity
The presence of autoantibodies (immunoglobulins) in the serum that react against aquaporin-4.
Identifier: HP:0033342
Synonyms: Anti-AQP4 antibody positivity
Parent terms: is a Autoimmune antibody positivity
